cell cycle phase transition
Mus musculus, miEAA, miRPathDB GO Biological process mature

microRNAs (6):
mmu-miR-1a-3p, mmu-miR-3078-5p, mmu-miR-713, mmu-miR-509-5p, mmu-miR-222-3p, mmu-miR-206-3p
